# lens morphogenesis in camera-type eye

Organism: Danio rerio
Source: ZFIN single-gene phenotypes, by affected structure or process
Aspect: biological process

The process in which the anatomical structures of the lens are generated and organized. The lens is a transparent structure in the eye through which light is focused onto the retina. An example of this process is found in Mus musculus.

Genes whose perturbation gives this phenotype (7):
- mab21l2 (mab-21-like 2): (delayed) mab21l2<au10/au10> (AB) ZDB-PUB-190501-7
- pax6b (paired box 6b): (disrupted) pax6b<sa86/sa86> ZDB-PUB-100302-2; (disrupted) AB + MO6-pax6b + MO7-pax6b ZDB-PUB-100302-2; (arrested) AB + MO5-pax6b ZDB-PUB-100302-2; 3 more
- lgsn (lengsin, lens protein with glutamine synthetase domain): (disrupted) WT + MO2-lgsn ZDB-PUB-080415-15; (disrupted) WT + MO1-lgsn ZDB-PUB-080415-15
- psmd6 (proteasome 26S subunit, non-ATPase 6): (process quality) psmd6<rw619/rw619> ZDB-PUB-100826-2
- foxe3 (forkhead box E3): (decreased process quality) foxe3<s4001/s4001> (EKW) ZDB-PUB-180502-17
- tcf4 (transcription factor 4): (delayed) AB/TU + MO1-tcf4 + MO2-tcf4 + MO4-tp53 ZDB-PUB-110520-8
- plod3 (procollagen-lysine, 2-oxoglutarate 5-dioxygenase 3): (decreased process quality) plod3<tv205a/+>; plod3<vu222/+> ZDB-PUB-191102-11; (decreased process quality) plod3<vu222/vu222> ZDB-PUB-191102-11; (decreased process quality) plod3<tv205a/tv205a> ZDB-PUB-191102-11

Further genes annotated to more specific terms (4):
- fn1a (fibronectin 1a)
- vps45 (vacuolar protein sorting 45 homolog)
- itga5 (integrin subunit alpha 5)
- ptk2ab (protein tyrosine kinase 2ab)

Identifier: GO:0002089
Synonyms: lens morphogenesis; lens morphogenesis in camera-style eye
Parent terms: is a anatomical structure morphogenesis; part of lens development in camera-type eye; part of camera-type eye morphogenesis
Child terms with annotated genes: lens fiber cell morphogenesis (4)
